Organism: Homo sapiens
Source: miEAA, NPInter precursor

microRNAs (2):
- hsa-mir-122
- hsa-mir-1301

microRNA set: NUTF2
